Organism: Mus musculus
Source: Mouse Genome Informatics, Mammalian Phenotype annotations of single-gene genotypes

Genes whose perturbation gives this phenotype (2):
- Slc29a1 (solute carrier family 29 (nucleoside transporters), member 1): Slc29a1<tm1Msg>/Slc29a1<tm1Msg> PMID:27237608
- Ank (progressive ankylosis): Ank<tm1.1Ejr>/Ank<tm1.1Ejr> PMID:19257826

Further genes annotated to more specific terms (5):
Ski, Fam20c, Tmem53, Slc26a2, Ano5

Phenotype: hyperostosis
excessive growth or abnormal thickening of bone tissue; it may lead to exostosis
Identifier: MP:0030222
Synonyms: bone hypertrophy; bone overgrowth
Parent terms: is a abnormal skeleton morphology
Child terms with annotated genes: craniofacial hyperostosis (6)
